# determination of dorsal identity (GO:0048263)

Organism: Danio rerio
Source: FishEnrichr library GO Biological Process GeneRIF
Set type: genes linked to the term through PubMed papers that mention both

Genes (11):
- meis1b (Meis homeobox 1 b)
- foxd3 (forkhead box D3)
- sox18 (SRY-box transcription factor 18)
- shha (sonic hedgehog signaling molecule a)
- wls (Wnt ligand secretion mediator)
- fgf3 (fibroblast growth factor 3)
- sox7 (SRY-box transcription factor 7)
- nr2f2 (nuclear receptor subfamily 2, group F, member 2)
- tbx16 (T-box transcription factor 16)
- fgf24 (fibroblast growth factor 24)
- ndr1 (nodal-related 1)
